# DRGX (dorsal root ganglia homeobox)

Organism: Homo sapiens
Source: ChEA3 tissue library, all tissues
Content: genes co-expressed with the factor in samples of this tissue

Co-expressed genes (300):
RP11-564A8.8, RP5-837I24.1, TRAV8-4, RP11-690I21.1, ATXN7L1, SUB1P4, RPL7P31, PTBP1P, CH17-164J11.1, COL6A4P1, ASS1P1, RPS6P21, DNM1P46, UQCRHL, ST13P21, EIF4BP9, RP11-562A8.1, PRPH, RPL23P11, TSNARE1, CTD-2036J7.1, ACOT4, RP1-276J11.2, LARS2, OLR1,
RP11-507K13.6, ACTP1, RPS6P22, RPL35AP35, CD300E, ACTBP12, AP000357.4, NEUROG1, COL28A1, STING1, RP11-574M7.2, RP11-728C8.1, AC005094.2, EMP3, SUSD4, CCR6, AC007919.18, EXOSC3P1, RPS12P28, ACTBP6, ASB13, XKR7, WASF4P, AC006449.1, AC006449.2,
GMEB2, IGFBPL1, RP11-64C12.3, POU4F2, EIF4BP8, SCML4, ATP13A3, GRK5, TRAV8-2, NHLH1, DNAJB1P1, ABHD8, RP4-604A21.1, RPL6P7, RP11-355K23B.1, TRBV6-5, MEOX2, ALG10, RP11-182J1.14, CD101, HNRNPA1P74, RPSAP7, AC009336.19, OR7E162P, XRCC6P3,
H2BC16P, NTRK1, DCTD, RP4-641G12.3, NRIP3, TMTC2, SLAIN2, SLC6A2, FGF5, RP11-793K1.1, FAM50B, DRD2, RANP8, NIFKP6, RP11-60C6.5, AP000354.2, CCR4, NOC2LP1, STK38L, TLX2, DTNB, RP11-402G3.4, AC138645.1, FAM9A, RP11-678L1.1,
RPL18AP8, LAX1, RPSAP67, TRAV8-6, PCBP4, IFITM9P, SOX14, RP11-226L15.1, CEMP1, AC027612.3, DKK2, PARP1P1, ATP6V1C1, RPS23P9, RPL35AP21, MPZL2, DUTP7, HPCAL4, ZNF75D, CENPCP1, PAFAH1B1, SLC6A14, NHLH2, GLUD1P6, KIAA1614,
RP11-58E21.1, RP4-781L3.1, SCN10A, GLRXP3, RP11-496H15.2, AC000081.2, DBH, DCAF13P2, RET, TCP10L2, BTF3P7, PHOX2B, SLA2, SLC7A11, CXCL8, SCN4B, CHRNA3, IRF2, AC004938.5, CHAT, RP11-209A2.1, HAND2, ATP2B1, KLHL36, MYOD1,
CDK4P1, PKDCC, DNM1P34, ISCU, RPL3P11, GOLGA8VP, OR4A14P, ZBTB40, ATOH7, RNF25, SLC5A10, P2RX3, ARMH3, PPP1R11, RP11-925D8.1, AKNAD1, OR51E1, PNMA5, KRT16P3, HAUS1P2, HOXD9, TRIM38, AC087650.1, MESD, HOXD10,
RPL13AP17, RP11-156P1.2, DCHS1, RLIMP1, SERPINB2, RBM33, KMT2E, IL1B, SEC24C, DEDD2, DOK2, HSP90B3P, NDOR1, DSE, CXCL3, RASA4DP, MTCL3, CLEC5A, HOXD4, RPL21P10, RP11-25H11.1, RGS1, AFAP1, H3P12, ZNF160,
RPL31P33, ABHD13, RBBP4P3, SIX1, PTCHD3, HACD4, RP11-555K12.2, TAS2R64P, C14orf132, SESN2, RP11-458D21.5, RPL35AP33, TSHZ2, RP11-313M3.1, RP11-766H1.1, ZCCHC24, GJC2, ZNF431, SOSTDC1, HOMER2P1, AC104978.1, ATP13A2, KCTD13, RP11-480N24.4, DBN1,
CAP1P2, LYSMD4, PGAM1P2, GAPDHP29, ATP23, GGT7, OSTM1, RP11-359H3.1, UBE2D2, ZNF792, RBBP4P5, RP5-1057J7.1, SHD, RP3-403A15.5, CTD-2285G11.1, NXPE3, SDR42E2, RP11-1070B7.1, FZD1, PHOX2A, TNFRSF25, SUMO2P7, POLI, IL6R, STARD6,
PPIF, SLC35H1, CTD-2014B16.2, RPL32P29, CHRNB2, AC104651.2, CAMKV, RP11-494K3.2, ACTG1P24, ART1, MDGA1, CPNE7, MS4A15, AC078899.3, PITX3, SHKBP1, B3GALNT1P1, L1CAM, TRAF5, CYP26B1, SGSH, PIK3R5, IRAK2, GOT2P3, TNFSF15,
ZDHHC5, ATP2B3, SPTAN1, UBE2Q2, NPM1P36, RPL31P50, CBLB, ACTBP9, SRRM4, CTD-2267D19.4, BTBD9, PGS1, RP11-173A8.2, ACTG1P15, HNRNPKP3, NSFP1, AOPEP, RPSAP13, ZC3H11D, MAB21L1, CRTC3, XRCC6P1, NCS1, BCORL1, TCAF1P1
